# body morphogenesis (GO:0010171)

Organism: Drosophila melanogaster
Source: FlyEnrichr library GO Biological Process GeneRIF
Set type: genes linked to the term through PubMed papers that mention both

Genes (11):
Dll wit ey Scr en wg nub Capa AstA Dh31 dpp
